IPO4 (Homo sapiens): relations recorded in MSigDB transcription factor motif sets

IPO4 has its expression controlled by ELK1; FOXJ2; HNF4A; MAZ; MECOM; MEF2A; MYC; MYCN; POU6F1; STAT6.